Organism: Homo sapiens
Source: Harmonizome
Significance values for all gene-SNP pairs testing likelihood that SNP affects gene expression

chr12_107711200_G_T_b38: PWP1, PRDM4
  SNP on Chromosome 12 (Genotype Tissue Expression, rs6539358)
chrX_154424042_A_G_b38: RPL15, DNASE1L1
  SNP on Chromosome X (Genotype Tissue Expression, rs6655247)
chr7_139443781_C_G_b38: KLRG2
  SNP on Chromosome 7 (Genotype Tissue Expression, rs6973949)
chr1_20597767_G_A_b38: CDA
  SNP on Chromosome 1 (Genotype Tissue Expression, rs818199)
chr10_80285963_T_C_b38: MAT1A
  SNP on Chromosome 10 (Genotype Tissue Expression, rs1890578)
chr22_38056247_C_G_b38: SLC16A8
  SNP on Chromosome 22 (Genotype Tissue Expression, rs742396)
chr1_111291528_G_C_b38: CHIA
  SNP on Chromosome 1 (Genotype Tissue Expression, rs4839116)
chr7_143414109_CCA_C_b38: TAS2R60, EPHA1
  SNP on Chromosome 7 (Genotype Tissue Expression, rs35365182)
chr7_107540790_C_A_b38: COG5
  SNP on Chromosome 7 (Genotype Tissue Expression, rs2712224)
chr9_133416633_A_G_b38: REXO4
  SNP on Chromosome 9 (Genotype Tissue Expression, rs3118663)
chr14_24432227_C_T_b38: CBLN3
  SNP on Chromosome 14 (Genotype Tissue Expression, rs17795094)
chrX_53087310_C_CAG_b38: TSPYL2
  SNP on Chromosome X (Genotype Tissue Expression, rs34843901)
chr7_21577471_G_T_b38: DNAH11
  SNP on Chromosome 7 (Genotype Tissue Expression, rs7803297)
chr18_36129799_G_C_b38: ELP2
  SNP on Chromosome 18 (Genotype Tissue Expression, rs1632169)
chr5_181100792_C_CGCGGAACTCCCGCCCGGGCG_b38: OR2V1
  SNP on Chromosome 5 (Genotype Tissue Expression, rs540349109)
chr18_26741849_C_G_b38: KCTD1
  SNP on Chromosome 18 (Genotype Tissue Expression, rs659378)
chr21_39401561_C_T_b38: GET1
  SNP on Chromosome 21 (Genotype Tissue Expression, rs2837008)
chr10_48636413_T_C_b38: ARHGAP22
  SNP on Chromosome 10 (Genotype Tissue Expression, rs3910909)
chr21_33433784_A_G_b38: TMEM50B
  SNP on Chromosome 21 (Genotype Tissue Expression, rs17882822)
chr13_45713882_C_A_b38: CBY2
  SNP on Chromosome 13 (Genotype Tissue Expression, rs79707842)
chr11_34886069_CTCCT_C_b38: APIP
  SNP on Chromosome 11 (Genotype Tissue Expression, rs145933391)
chr18_12552633_A_T_b38: SPIRE1
  SNP on Chromosome 18 (Genotype Tissue Expression, rs12961966)
chr16_74663061_C_T_b38: RFWD3
  SNP on Chromosome 16 (Genotype Tissue Expression, rs56099065)
chr6_134996527_G_T_b38: HBS1L
  SNP on Chromosome 6 (Genotype Tissue Expression, rs4895438)
chr16_23862880_A_T_b38: PRKCB
  SNP on Chromosome 16 (Genotype Tissue Expression, rs72777936)
chr8_142402242_T_C_b38: TSNARE1
  SNP on Chromosome 8 (Genotype Tissue Expression, rs59366013)
chr3_16465285_A_G_b38: RFTN1
  SNP on Chromosome 3 (Genotype Tissue Expression, rs9861696)
chr6_135003396_C_T_b38: HBS1L, ALDH8A1
  SNP on Chromosome 6 (Genotype Tissue Expression, rs12527683)
chr11_86696237_G_A_b38: PRSS23
  SNP on Chromosome 11 (Genotype Tissue Expression, rs10898526)
chr6_27886982_C_A_b38: H3C7
  SNP on Chromosome 6 (Genotype Tissue Expression, rs169287)

Collection: GTEx eQTL 2025
